Organism: Homo sapiens
Source: Enrichr library Transcription Factor PPIs
Set type: proteins that physically interact with the named protein or belong to its complex

Genes (16):
TLX3, RANBP9, EIF3I, COPS5, HLF, PNRC2, PRDX6, NCOA3, EMX1, SRC, GAPDH, HAX1, DLX5, PNRC1, TNNI2, HNF1A

Set: HNF4G
